# Abnormal finger morphology

Organism: Homo sapiens
Source: Human Phenotype Ontology gene annotations
Further genes annotated only to more specific terms: 1288

An anomaly of a finger.

Genes with this phenotype in their diseases (22):
- ADNP (activity dependent neuroprotector homeobox): Helsmoortel-Van der Aa syndrome (ORPHA:404448, frequent)
- AKT1 (AKT serine/threonine kinase 1): Proteus syndrome (ORPHA:744, very frequent)
- ATP13A2 (ATPase cation transporting 13A2): Kufor-Rakeb syndrome (ORPHA:306674, frequent)
- ATP6V1B2 (ATPase H+ transporting V1 subunit B2): DOORS syndrome (ORPHA:79500, very frequent)
- COG7 (component of oligomeric golgi complex 7): COG7-CDG (ORPHA:79333, frequent)
- CYP27A1 (cytochrome P450 family 27 subfamily A member 1): Cerebrotendinous xanthomatosis (ORPHA:909, frequent)
- DNAJC21 (DnaJ heat shock protein family (Hsp40) member C21): Shwachman-Diamond syndrome (ORPHA:811, very rare)
- EFL1 (elongation factor like GTPase 1): Shwachman-Diamond syndrome (ORPHA:811, very rare)
- ESCO2 (establishment of sister chromatid cohesion N-acetyltransferase 2): Juberg-Hayward syndrome (ORPHA:2319, frequent)
- FIG4 (FIG4 phosphoinositide 5-phosphatase): Yunis-Varon syndrome (ORPHA:3472, frequent)
- HRAS (HRas proto-oncogene, GTPase): linear nevus sebaceous syndrome (OMIM:163200)
- KRAS (KRas proto-oncogene, GTPase): linear nevus sebaceous syndrome (OMIM:163200)
- NRAS (NRAS proto-oncogene, GTPase): linear nevus sebaceous syndrome (OMIM:163200)
- PAX3 (paired box 3): Waardenburg syndrome type 3 (ORPHA:896, very frequent)
- PTDSS1 (phosphatidylserine synthase 1): Lenz-Majewski hyperostotic dysplasia (ORPHA:2658, frequent)
- RNU4ATAC (RNA, U4atac small nuclear): Microcephalic osteodysplastic primordial dwarfism types I and III (ORPHA:2636, very frequent)
- SBDS (SBDS ribosome maturation factor): Shwachman-Diamond syndrome (ORPHA:811, very rare)
- SIL1 (SIL1 nucleotide exchange factor): Marinesco-Sjögren syndrome (ORPHA:559, frequent)
- SMARCA2 (SWI/SNF related BAF chromatin remodeling complex subunit ATPase 2): Nicolaides-Baraitser syndrome (ORPHA:3051, frequent)
- TBC1D24 (TBC1 domain family member 24): DOORS syndrome (ORPHA:79500, very frequent)
- TBX3 (T-box transcription factor 3): Ulnar-mammary syndrome (ORPHA:3138, very frequent)
- VAC14 (VAC14 component of PIKFYVE complex): Yunis-Varon syndrome (ORPHA:3472, frequent)

Identifier: HP:0001167
Synonyms: Abnormalities of the fingers; Abnormality of finger
Parent terms: is a Abnormality of the hand; is a Abnormal digit morphology
Child terms with annotated genes: Abnormal thumb morphology (419); Abnormal fingertip morphology (97); Slender finger (170); Broad finger (150); Trident hand (3); Curved fingers (1); Deviation of finger (571); Abnormal 2nd finger morphology (48); Abnormal 3rd finger morphology (30); Abnormal 4th finger morphology (24); Abnormal 5th finger morphology (537); Abnormal finger phalanx morphology (702); Finger joint hypermobility (51); Abnormal finger flexion crease (22); Swan neck-like deformities of the fingers (10); Aplasia/Hypoplasia of fingers (389); Finger swelling (5); Mallet finger (2); Finger dactylitis (1); Spindle-shaped finger (1); Finger joint contracture (260); Long fingers (346)
